# hsa00310 Lysine degradation

Organism: Homo sapiens
Source: miEAA, miRWalk Pathways mature

microRNAs (90):
hsa-let-7a-5p, hsa-let-7b-5p, hsa-let-7c-5p, hsa-let-7e-5p, hsa-let-7f-5p, hsa-miR-1-3p, hsa-miR-100-5p, hsa-miR-103a-3p, hsa-miR-106a-5p, hsa-miR-106b-5p, hsa-miR-10b-5p, hsa-miR-1226-3p, hsa-miR-124-3p, hsa-miR-125a-5p, hsa-miR-125b-5p, hsa-miR-1260b, hsa-miR-127-3p, hsa-miR-128-3p, hsa-miR-1301-3p, hsa-miR-130b-3p, hsa-miR-130b-5p, hsa-miR-132-3p, hsa-miR-149-5p, hsa-miR-151a-3p, hsa-miR-151a-5p,
hsa-miR-152-3p, hsa-miR-155-5p, hsa-miR-15b-5p, hsa-miR-16-5p, hsa-miR-17-5p, hsa-miR-183-5p, hsa-miR-185-5p, hsa-miR-186-5p, hsa-miR-18a-3p, hsa-miR-192-5p, hsa-miR-193b-3p, hsa-miR-196b-5p, hsa-miR-197-3p, hsa-miR-19b-3p, hsa-miR-21-3p, hsa-miR-21-5p, hsa-miR-215-5p, hsa-miR-221-3p, hsa-miR-222-3p, hsa-miR-23b-3p, hsa-miR-25-3p, hsa-miR-26a-5p, hsa-miR-26b-5p, hsa-miR-27a-3p, hsa-miR-27b-3p,
hsa-miR-28-5p, hsa-miR-296-3p, hsa-miR-29a-3p, hsa-miR-29c-3p, hsa-miR-301a-3p, hsa-miR-30a-5p, hsa-miR-30e-5p, hsa-miR-32-5p, hsa-miR-320a-3p, hsa-miR-320b, hsa-miR-324-3p, hsa-miR-324-5p, hsa-miR-328-3p, hsa-miR-331-3p, hsa-miR-335-5p, hsa-miR-339-5p, hsa-miR-34a-5p, hsa-miR-361-5p, hsa-miR-375-3p, hsa-miR-421, hsa-miR-423-3p, hsa-miR-423-5p, hsa-miR-425-5p, hsa-miR-484, hsa-miR-497-5p,
hsa-miR-502-5p, hsa-miR-503-5p, hsa-miR-590-3p, hsa-miR-615-3p, hsa-miR-625-5p, hsa-miR-7-5p, hsa-miR-760, hsa-miR-877-3p, hsa-miR-877-5p, hsa-miR-92a-3p, hsa-miR-92b-3p, hsa-miR-92b-5p, hsa-miR-93-5p, hsa-miR-98-5p, hsa-miR-99b-5p
